vertebral hypersegmentation and orofacial anomalies
Xenopus laevis, Alliance of Genome Resources disease annotations

A syndrome characterized by supernumerary cervical, thoracic, and/or lumbar vertebrae, in association with supernumerary ribs that has material basis in heterozygous mutation in the GDF11 gene on chromosome 12q13.

Identifier: DOID:0070418
Synonyms: GDF11-RELATED CONDITION; VHO
Parent terms: is a autosomal dominant disease; is a spinal disease; is a syndrome
Evidence codes: IEA electronic annotation

Associated genes (2):
- gdf11.S (growth differentiation factor 11, gene 1 S homeolog): implicated via orthology, IEA based on GDF11 (Hsa)
- gdf11.L (growth differentiation factor 11, gene 1 L homeolog): implicated via orthology, IEA based on GDF11 (Hsa)
